Organism: Homo sapiens
Source: DisGeNET, all sources
Class: Finding

Score 0.1 to 0.3 (6):
UBB, UBTF, KMT2B, QRICH1, GRHL3, SELENOI

Disease: Nasal, dysarthic speech
UMLS: C1834664
